FOS (Fos proto-oncogene, AP-1 transcription factor subunit)
Homo sapiens, ChEA3 tissue library, osteoblast

Content: genes co-expressed with the factor in samples of this tissue

Co-expressed genes (300):
UBL5P4, RPL7P4, OR13C1P, ADGRG7, IGKV3D-7, IGLVV-66, RP11-1030E3.2, RP11-408A13.2, RP11-790J24.2, ZNF847P, C1DP3, CTC-512J14.1, FTLP19, OR13C9, RAC1P8, RP11-97I14.1, RP3-508D13.1, STH, GPR33, BNIP3P39, PTF1A, RPL19P1, SLITRK6, BUD31P2, HSPE1P7,
RP11-10A7.1, LAMP5, COL11A2, RP5-933K21.2, CSTP2, RPL23AP40, TDRD6, CRB3P1, RP11-216P16.4, ZMYND15, AC016717.1, GJE1, CTD-2183H9.3, RP11-967K21.2, HMGN1P28, MIOXP1, ATP1A2, BMS1P3, AC132008.1, RP11-96C23.11, OR52N3P, RP11-775L16.1, LEPR, UNC5D, OLR1,
GRIK1, MTND4P29, ANK2, NR4A1, ADAMTS17, IGFBP5, OLFML2A, RSL24D1P2, KCTD12, USP8P1, ZC3H12B, GNAL, ACOT12, BTLA, TINAG, KCNA4, RP11-310H4.6, KRT16, OR9N1P, CTBP2P5, NFKBIZ, EGR1, RIMS3, RP11-59K5.1, CXCL16,
SULF2, OBP2A, DIO2, RP11-719C20.1, AMY2B, FGF7, FNDC1, SLC12A1, NTRK2, SEPTIN10P1, NAB1, CHRD, COL14A1, FLRT2, SGK2, RP11-1396O13.22, USP25, RGS11, FAM13C, RP11-146E23.2, PGGT1BP2, GPR37, KRT86, FAM90A10, RP1-37N7.6,
DOK6, RP4-791K14.2, NPR3, EDDM3A, UROC1, RBMS1, IFNA16, FAM90A14, ARHGAP5, RCAN2, SLC35A1, RP1-102E24.9, MPPE1, INS-IGF2, MARCO, KLHL13, GPR20, CEP68, PCARE, RP11-70F11.2, C6orf89, KLHDC9, ARHGAP21, CFAP70, TUBBP6,
AC112198.1, TFAMP1, RASSF2, SESN3, TRAM1, RP11-795F19.5, NPM1P4, NEO1, SUMO2P15, OVGP1, NKAIN2, GMNC, LMBRD1, FOXC1, BIVM, FHDC1, KRT87P, MTCO3P2, RP11-216P16.7, SLC5A9, CYP4X1, DCST2, DLG2, ABCA8, RCBTB2,
PROSER2, ZNF540, SLC30A1, PSAT1P3, FAM131B, FMOD, LY75, TMEM50B, C5, JAKMIP3, CARF, RP11-815I22.1, TREX2, SLC23A2, ADCY2, FGF18, RP13-346H10.2, INSRR, ZNF10, FAM8A1, AMACR, IGF1R, MDFIC, SLC4A4, SMTNL2,
GABPA, DRC11, OR7E14P, ECRG4, CCNI, ZNF181, FBXL7, SLC38A2, RP11-486M3.2, CCPG1, NAALADL2, PJVK, GTF2IP22, SESTD1, RP4-816N1.8, DPP3P2, ADAMTS5, CYBRD1, EPHX1, MFAP5, ENTPD8, SNX21, HDAC4, SLC25A27, DNAJA1P5,
ZNF302, MAN1C1, STRCP1, ZNF704, WDR35, RAVER2, SIK2, ALDH3A2, GALNT1, RP11-175G14.2, CTD-2623N2.3, RPL23AP91, ANGPTL1, CD27, ADAMTSL3, GAS1, FGF17, IL1RAP, OR4F28P, PLXNA4, PGAP1, GHR, PALM, GPCPD1, TRABD2B,
IGF1, FEZ1, CRISPLD1, ZNF664, CYP2U1, CHMP1B, SETD6P1, TSPAN3, SLC2A12, IFT80, GTF2I, MID1, BX255923.2, AC006509.7, FGF14, ZDHHC14, ECM2, GUCY1B1, ARHGEF37, ZBED3, HEATR5A, MYLIP, ALG1L5P, PIWIL4, RALGPS1,
ABCA3, SLC44A2, ITGBL1, FLRT3, GABRE, SENP7, LEPROT, GALNT12, LHCGR, RP11-331H13.1, RHPN1, RNF13, ZMAT3, SYBU, RP11-266L9.6, RSL24D1P11, RNPC3, SLC30A4, DISP1, CRYGS, ABLIM1, MKX, VWA5A, MLXIPL, UBTD2,
KIAA0319, DMGDH, DCN, MBP, PRKAR1A, CRIP3, RP11-73B2.6, USP9YP10, RP11-366M4.12, CNTNAP2, RNASEL, RCOR3, MASP2, LCMT1, SLC22A5, ZFP90, CEP126, SCML2P2, GOLGA6L5P, OMD, KB-1582A10.1, GAPDHP42, RASGEF1B, SAV1, ST6GALNAC2
